Relations of Homo sapiens AIG1 in curated interaction databases, through Pathway Commons

AIG1 interacts with APOD (IntAct/BioGRID) [PMID 32296183]; APOL2 (IntAct/BioGRID) [PMID 32296183]; AQP6 (IntAct/BioGRID) [PMID 32296183]; AQP9 (IntAct/BioGRID) [PMID 32296183]; ARL13B (IntAct/BioGRID) [PMID 32296183]; ASGR2 (IntAct/BioGRID) [PMID 32296183]; BCL2L13 (IntAct/BioGRID) [PMID 32296183]; BIK (IntAct/BioGRID) [PMID 32296183]; CCR9 (IntAct/BioGRID) [PMID 28298427]; CD53 (IntAct/BioGRID) [PMID 32296183]; CISD2 (IntAct/BioGRID) [PMID 32296183]; CLDN7 (IntAct/BioGRID) [PMID 32296183]; CPLX4 (IntAct/BioGRID) [PMID 32296183]; CSTL1 (BioGRID) [PMID 33961781]; CYB5R3 (IntAct/BioGRID) [PMID 32296183]; CYBC1 (IntAct/BioGRID) [PMID 32296183]; ERGIC3 (IntAct/BioGRID) [PMID 32296183]; FAM209A (IntAct/BioGRID) [PMID 32296183]; FNDC9 (IntAct/BioGRID) [PMID 32296183]; FZD7 (IntAct/BioGRID) [PMID 28298427]; GCGR (BioGRID) [PMID 33961781]; GLP1R (BioGRID) [PMID 26272612]; GOLM1 (IntAct/BioGRID) [PMID 32296183]; GPR152 (IntAct/BioGRID) [PMID 32296183]; GPR35 (IntAct/BioGRID) [PMID 28298427].
AIG1 interacts with GPX8 (IntAct/BioGRID) [PMID 32296183]; HIBADH (IntAct/BioGRID) [PMID 32296183]; HNRNPL (BioGRID) [PMID 28611215]; HSD17B13 (IntAct/BioGRID) [PMID 32296183]; IER3IP1 (IntAct/BioGRID) [PMID 32296183]; KCNJ6 (IntAct/BioGRID) [PMID 32296183]; KIR2DL3 (IntAct/BioGRID) [PMID 32296183]; LAPTM5 (IntAct/BioGRID) [PMID 32296183]; LEUTX (IntAct/BioGRID) [PMID 32296183]; LIME1 (IntAct/BioGRID) [PMID 32296183]; LMNA (BioGRID) [PMID 24623722]; LYVE1 (IntAct/BioGRID) [PMID 32296183]; MAGEA8 (BioGRID) [PMID 33961781]; MC4R (IntAct/BioGRID) [PMID 28298427]; MEP1B (IntAct) [PMID 27180358]; MFF (IntAct/BioGRID) [PMID 32296183]; MGARP (BioGRID) [PMID 33961781]; MRM3 (IntAct/BioGRID) [PMID 32296183]; PDZK1IP1 (IntAct/BioGRID) [PMID 32296183]; PSCA (BioGRID) [PMID 32296183]; RCHY1 (IntAct/BioGRID) [PMID 21622095, 21988832]; SAR1A (IntAct/BioGRID) [PMID 32296183]; SEC22B (IntAct/BioGRID) [PMID 32296183]; SLC34A2 (IntAct/BioGRID) [PMID 32296183]; SLC7A14 (IntAct/BioGRID) [PMID 32296183].
AIG1 interacts with STOM (IntAct/BioGRID) [PMID 32296183]; STX1A (IntAct/BioGRID) [PMID 32296183]; THAP4 (IntAct/BioGRID) [PMID 32296183]; THBD (IntAct/BioGRID) [PMID 32296183]; TMEM106C (IntAct/BioGRID) [PMID 32296183]; TMEM80 (IntAct/BioGRID) [PMID 32296183]; TMX2 (IntAct/BioGRID) [PMID 32296183]; VAMP3 (IntAct/BioGRID) [PMID 32296183]; VAPB (IntAct/BioGRID) [PMID 32296183]; VIPR2 (IntAct/BioGRID) [PMID 28514442].